Organism: Homo sapiens
Source: Enrichr library huMAP
Set type: proteins that physically interact with the named protein or belong to its complex
Resource: http://proteincomplexes.org/

Genes (58):
- BMS1 (BMS1 ribosome biogenesis factor)
- BRIX1 (biogenesis of ribosomes BRX1)
- CCDC137 (coiled-coil domain containing 137)
- DDX21 (DExD-box helicase 21)
- DDX24 (DEAD-box helicase 24)
- DDX27 (DEAD-box helicase 27)
- DDX31 (DEAD-box helicase 31)
- DDX56 (DEAD-box helicase 56)
- DHX30 (DExH-box helicase 30)
- DHX57 (DExH-box helicase 57)
- DKC1 (dyskerin pseudouridine synthase 1)
- EBNA1BP2 (EBNA1 binding protein 2)
- FTSJ3 (FtsJ RNA 2'-O-methyltransferase 3)
- FYTTD1 (forty-two-three domain containing 1)
- GNL3 (G protein nucleolar 3)
- GTPBP4 (GTP binding protein 4)
- GZF1 (GDNF inducible zinc finger protein 1)
- HERC5 (HECT and RLD domain containing E3 ubiquitin protein ligase 5)
- IMP3 (IMP U3 small nucleolar ribonucleoprotein 3)
- LARP1 (La ribonucleoprotein 1, translational regulator)
- LARP7 (La ribonucleoprotein 7, transcriptional regulator)
- LLPH (LLP homolog, long-term synaptic facilitation factor)
- LYAR (Ly1 antibody reactive)
- MOV10 (Mov10 RNA helicase)
- MPHOSPH10 (M-phase phosphoprotein 10)
- MRPS22 (mitochondrial ribosomal protein S22)
- MRPS26 (mitochondrial ribosomal protein S26)
- MRTO4 (MRT4 homolog, ribosome maturation factor)
- MYBBP1A (MYB binding protein 1a)
- MYEF2 (myelin expression factor 2)
- NIP7 (nucleolar pre-rRNA processing protein NIP7)
- NOC3L (NOC3 like DNA replication regulator)
- NOP16 (NOP16 nucleolar protein)
- NOP53 (NOP53 ribosome biogenesis factor)
- NSA2 (NSA2 ribosome biogenesis factor)
- NSD2 (nuclear receptor binding SET domain protein 2)
- PABPC4 (poly(A) binding protein cytoplasmic 4)
- PES1 (pescadillo ribosomal biogenesis factor 1)
- RBM28 (RNA binding motif protein 28)
- REXO4 (RNA exonuclease 4)
- RPF2 (ribosome production factor 2 homolog)
- RPL17 (ribosomal protein L17)
- RPL26 (ribosomal protein L26)
- RPL26L1 (ribosomal protein L26 like 1)
- RPL36A (ribosomal protein L36a)
- RPS24 (ribosomal protein S24)
- RPS5 (ribosomal protein S5)
- RRP1B (ribosomal RNA processing 1B)
- RRP8 (ribosomal RNA processing 8)
- RRP9 (ribosomal RNA processing 9, U3 small nucleolar RNA binding protein)
- RRS1 (regulator of ribosome synthesis 1)
- SF3B2 (splicing factor 3b subunit 2)
- STAU2 (staufen double-stranded RNA binding protein 2)
- TENT4B (terminal nucleotidyltransferase 4B)
- UPF1 (UPF1 RNA helicase and ATPase)
- ZC3HAV1 (zinc finger CCCH-type containing, antiviral 1)
- ZNF770 (zinc finger protein 770)
- ZNF771 (zinc finger protein 771)

Gene set: SURF6
